Organism: Homo sapiens
Source: Harmonizome dataset GDSC Cell Line Gene Expression Profiles
Set type: cell line
Association: gene-cell line associations by differential expression of gene across cell lines
Measurement: gene expression by microarray

High expression (361):
IL17A, PPP1R2, CDS2, NUP210, IL23A, CD28, CLEC7A, PRDM5, ARFGEF2, TSPY1, RORA, DBP, ADAM22, HOMER3, GALK2, RNF4, RNF19A, LILRB4, ST6GAL1, ZNF227, PRKD3, SEL1L, LSAMP, ZNF223, SLC25A40,
TOR3A, NCAPG2, LIMD1, IL6R, CLEC1A, LAX1, ATP6V1G1, CCR2, WHRN, IGHG1, DIPK1A, CLEC1B, PHC3, PAK1, SCNN1B, EIF5, PIM2, H2BC10, SLC4A5, ZBP1, IKZF3, TUT4, H2AC11, RASSF3, PDLIM3,
TNFRSF17, LTN1, SMAP1, GATM, ZNF134, MAGEB1, PBXIP1, LAP3, MSH3, HTR2C, DNAAF1, SNX1, SAXO6, POLR2D, TXNDC5, FOXN3, ZNF221, CNTN6, ECPAS, VN1R1, ZBTB38, STK17B, COX6A2, SLC35H1, ZNF45,
TEF, MGAT2, ANKRD12, SLC22A8, BTN2A2, PIH1D1, RRAGD, EXOC4, SCPEP1, CYP3A4, CNDP2, TMEM50B, CHMP2A, CCDC88C, HERPUD1, MOGAT2, CCNG2, OAS3, KDELR1, INPP5J, INPP4A, ADAMDEC1, RLN1, STAT4, MRFAP1L1,
HNRNPF, UBE2J1, H2AC14, COL4A3, BTN2A3P, FLJ11292, ERCC4, CCPG1, SLC4A1AP, PDK1, GMPR2, MFAP1, IGL, ELL2, MAP2K1, BRAF, MAGEB2, JCHAIN, RASA2, RAPGEF4, PPP1R16B, RENBP, TENT5C, ASXL2, SOS2,
ZBTB6, SOD1, RGSL1, APH1B, TMEM184C, ZNF208, CDK9, TKFC, NPAS3, CSNK1G1, TXK, EID1, GLE1, IGKC, RAB33A, MEF2D, NIPSNAP3B, PAGE4, APOL3, SNX17, COX7A2L, ZNF211, NUBP1, KLK2, CCR10,
ASTN1, HBB, VAMP7, GABRG2, KCNA3, LY9, STK4, UBL5, SLC49A3, SELPLG, NEU1, LOC650293, H2BC7, SELENOT, CYTIP, PHTF1, USP16, QPCT, VPS41, TRGV5, CPVL, HESX1, CD52, PIGP, IGLV2-14,
TFCP2, ZNF235, LALBA, RASGRP3, ATP5IF1, BMP6, INTS12, KCNK1, FAM149B1, WDR76, ZNF222, PDCD4, DMXL2, SNX13, ROR2, IRF4, H2AC17, ST8SIA4, HABP4, SENP2, GPX4, CCDC88A, MST1L, TMEM38B, GNA13,
C1QTNF3, TMPRSS3, DONSON, MAGEA1, CCL4, ITSN2, MAN1A1, KCNS3, IL10RB, ESR2, PPP3CC, EXOC2, GAB1, GRIP1, AP4E1, ENPP4, PRDM1, HBD, MAGEA5P, CRBN, TBC1D17, CTAG2, ABCD2, H1-2, IRF5,
RLN2, SPCS1, GPRC5D, FNDC3B, MAGEA4, ACTL7A, MYCL, H3C10, SRPK2, MBNL1, ATXN1, DALRD3, CRLF2, SAGE1, CEP41, GAS2, ZNF329, PCOLCE2, NUP62, ZNF552, BNIP2, OR1D2, CRYAA, S100PBP, CR1,
IFNAR1, H2BC6, ST7, NTAN1, CXXC4, ANKEF1, SDC1, GUF1, RALGPS2, MYO5A, RAB30, CHST12, CD58, CASP8, MAP3K2, MRPL34, RAPGEF2, GNB5, FER, TMSB4Y, EIF1AY, BFSP2, LARGE1, ASAH1, AQP7,
AKT2, ALLC, EGLN1, IK, WASHC3, P2RX7, TIAM2, ADAM10, SPMAP2, SNX16, PGK1, PCDH11Y, LONRF3, RGS1, FECH, ADCY3, MAN2A1, ST6GALNAC4, AGT, PABPC4, COLEC11, CDX4, HIPK3, GTF2A1, SNX15,
VPS26C, LILRB1, NXF2, PLXNC1, NAP1L2, YAF2, PNRC1, RAB28, FAM76A, BCL2L11, GABPB1-IT1, ELMO2, ALDOC, ARPC5L, DNAH7, TMEM140, GNG7, ZNF419, PEX12, SEC61A2, NEUROG3, GDAP2, SAR1B, EHMT1, ERCC3,
ELK3, CHML, LEFTY2, SIAH2, RNF2, FBXW2, STAT2, DNAJB9, NECAP2, SH2D1A, ZNF654, FAM117A, MINDY2, SCYL3, CYTH2, OPHN1, RNF170, GOLGA1, OSGEPL1, GABRR2, ZNF480, TRIM52, COL4A4, ITFG1, RHAG,
ANKRA2, ODF2, NR1D2, RNF38, CCDC71, NCOA3, ZNF544, NEB, ZNF80, ZFP30, DCAF6

Low expression (264):
TLE5, LPCAT3, DPP3, KLHL22, RAB3GAP1, SLC25A37, HIP1, CCND3, ATP13A2, CUX1, NCOR2, MAF, FKBP1A, NCLN, STEAP3, ERLIN1, SEPTIN9, KPTN, FASN, APP, GMFB, GLRX5, PJA1, DVL1, PITPNA,
MAP4K4, NDUFA9, NUDT15, RXRA, CHD3, RCN1, FSCN1, TIMM22, CD101, STK39, SLC25A10, TNS2, NOC4L, NR2F6, LRP5, PRR7, CLUH, DAAM1, ZNF84, R3HDM2, ABR, MLF2, TMEM11, ZZEF1, BRD7,
GNL1, JMJD4, MTCH1, ACTR10, MYBBP1A, SEPTIN2, SVIL, DDX47, DNMBP, GNA11, SH3YL1, FZD2, VPS28, ADGRE5, RFC3, CENPT, ZDHHC24, EMG1, TAX1BP3, SMPD2, CAPN1, RRAS2, GPR75, PPP1R14B, MITF,
PRPF40A, RAC1, SLC7A1, LTBP2, KIFBP, EMC6, AP1S1, MRPS35, GFUS, RYK, VPS37C, IER2, ABCC4, PACSIN2, CERS6, MORF4L2, SGK2, GSTO1, CDK16, PYCR3, FLNB, CSNK1D, HTT, FAIM, PAK4,
CUL5, DIP, PTPN18, RUFY2, SLC38A6, MAX, RUNX1, TIMM9, ZHX2, SOX4, RPS6KA4, NOL12, PAICS, TPM1, FBXL2, GPD1L, USP6NL, FRMPD1, SLC52A2, PFAS, BAZ2B, FOXJ2, ITGB1, GALNT7, TRPC4,
ZNF177, DOK2, NOL11, PHF2, ZFAND3, SBF1, SMS, PXN, FHL2, F12, MRPL57, RO60, KDM6B, CBR3, SRPK1, GPD2, PMAIP1, CBY1, MAP3K15, RPL3L, WWC2, PLEKHA1, PEX5, B4GALT5, MMUT,
RNF216, SMYD5, YWHAB, PLEC, RERE, SDC3, CLMN, PLCE1, ELF4, NUAK1, DGCR8, CORO1B, KTN1, MEN1, MVB12B, GATA6, UBE2C, BLCAP, CRTC1, NME4, DYRK2, GPC1, WIZ, MINK1, ADORA1,
SCARB1, RAB15, TEAD4, ATP5MC3, CTNND1, GUCY1A1, TANC2, AKAP1, GNAQ, DDX42, PRPF8, PGLS, ABL1, PKNOX1, CD40LG, TRAPPC4, GNG4, CACNA2D2, ITPA, ROBO3, APOE, NTS, IL7, PLXNB2, ZNF26,
ZNF282, BRD9, MYLK, PWP1, ACTB, OBSL1, DSTN, SORD, PCBP4, MANSC1, PCBD1, PKD2, KIAA0753, DBN1, LAMB1, FLNC, PRKCA, ARL2, CLIP4, CTPS2, FRMD4B, DCTN6, CAMTA1, BYSL, TNFRSF21,
CDK19, PPP2CB, TRH, SLC25A15, PHB2, MMRN2, EIF5A, TBC1D2, MT1X, COL6A2, DPAGT1, CD99, SNX19, HGS, BRSK2, AGPAT2, IL17RC, ZNF324B, ECHS1, PDLIM2, MSRA, PRKCQ, RRP15, FGFR3, ZNF76,
ZNF140, POP7, CDC42BPA, SPRY2, ETS2, MLXIP, TTC27, WDHD1, CARD10, ILKAP, PUDP, ARMCX5, UBE4A, MT2A

Set: U-266
Human multiple myeloma cell line; established from the peripheral blood of a 53-year-old man with IgE-secreting myeloma (refractory, terminal) in 1968. (BRENDA Tissue and Enzyme Source Ontology, BTO_0001594)
